Gene group: Mitochondrial complex iii (MCIII-U)
Species: Drosophila melanogaster
Database: FlyBase gene groups
Identifier: FBgg0001850
Parent terms: subgroup of Mitochondrial oxphos complex variants (OXPHOS-V)

Members (10):
UQCR-6.4, UQCR-Q, Cyt-c1, UQCR-C2, UQCR-C1, mt:Cyt-b, RFeSP, ox, UQCR-14, UQCR-11
